# anchoring junction

Organism: Xenopus laevis
Source: Gene Ontology annotations
Aspect: cellular component
Evidence codes: IEA electronic annotation

A cell junction that mechanically attaches a cell (and its cytoskeleton) to neighboring cells or to the extracellular matrix.

Genes annotated directly: located in, IEA (66):
sntb1.S sorbs3.L pkn2.L itgb3.L mapre2.S pkp4.L lpp.L xirp2.S dbn1.S amotl1.L fermt2.L cdh2.L ada.S rapgef2.S lpp.S yes1.L fermt1.L mip.L sntb1.L pkn2.S fbp2.L amot.S cd99l2.S wwp1.L fermt2.S
mip.S fermt1.S gja1.L snta1.S plec.S wwp1.S eppk1.S cd99l2.L itgb1.S dstyk.S rapgef2.L sorbs2.L snta1.L mapk15.L xirp1.L arhgap23.L lin7b.L cadm3.S dnmbp.S amotl1.S arhgap21.L dnmbp.L scn5a.S arhgap21.S dlg1.S
sntb2.L rap1b.L epb41l4b.S dlg1.L scn5a.L dbn1.L mapre2.L perp.S sntb2.S pkp3.L pkp4.S arhgap23.S fchsd2.L pkp3.S pkp2.L xirp2.L

Further genes annotated to more specific terms (270):
actb.L, actg1.S, actn1.L, actn1.S, afdn.L, ambra1.S, arhgap17.L, arhgap17.S, arhgap26.L, arhgap26.S, arhgef2.L, arhgef2.S, arvcf.L, atat1.S, bcar1.L, bcar1.S, cass4.L, cass4.S, ccdc85b.L, ccdc85b.S, ccdc85c.L, ccdc85c.S, ccn3.L, ccn3.S, ccn4.L,
cdh1.L, cdh1.S, cdh2.S, cdh4.L, cdh4.S, cdh5.L, cdh5.S, cgn.L, cgn.S, cldn1.L, cldn1.S, cldn10.L, cldn11.L, cldn11.S, cldn12.L, cldn12.S, cldn14.L, cldn14.S, cldn15.2.L, cldn15.L, cldn16.S, cldn17.3.L, cldn17.3.S, cldn17.L, cldn17.S,
cldn18.L, cldn18.S, cldn19.L, cldn19.S, cldn2.L, cldn22.L, cldn22.S, cldn3.L, cldn34.S, cldn4.L, cldn4.S, cldn5.L, cldn5.S, cldn6.2.L, cldn6.2.S, cldn6.L, cldn6.S, cldn7.L, cldn8.L, cldn8.S, cntnap1.L, cpne1.L, cpne1.S, cpne3.L, cpne3.S,
ctnna1.L, ctnna1.S, ctnna2.L, ctnna2.S, ctnnb1.L, ctnnb1.S, ctnnd1.L, cttn.L, cttn.S, cxadr.L, cxadr.S, des.S, dixdc1.L, dlc1.L, dsc3.L, dsc3.S, dsg2.L, dsg2.S, dsp.L, dst.L, enah.L, enah.S, epb41l3.L, epb41l5.L, epb41l5.S,
evl.L, f11r.L, f11r.S, fam107a.S, flcn.S, flii.L, flii.S, flrt1.L, flrt1.S, flrt3.L, flrt3.S, frmd4a.L, frmd4b.L, frmd4b.S, frmd5.S, fzd4.S, gak.S, gja1.S, gja10.L, gja3.L, gja3.S, gja4.2.S, gja4.L, gja4.S, gja5.L,
gja5.S, gja7.S, gja8.L, gja8.S, gja9.L, gja9.S, gjb1.L, gjb2.L, gjb2.S, gjb3.L, gjb3.S, gjb3l.L, gjb3l.S, gjb5.L, gjb5.S, gjb7.L, gjb7.S, gjc1.L, gjc2.L, gjc2.S, gjd3.L, gjd4.L, gje1.L, ildr1.L, ilk.S,
itga5.L, itgav.L, itgb6.L, jam2.L, jam2.S, jam3.L, jam3.S, jcad.L, jcad.S, jup.L, jup.S, kirrel1.L, klhl24.L, lims1.L, lims1.S, lin7c.2.L, lin7c.L, lsr.S, map2k1.L, map2k1.S, marveld2.L, MGC69466.L, mpdz.L, mpp7.L, mpp7.S,
nectin1.L, nectin1.S, nectin1l1.L, nectin1l1.S, nectin1l2.3.L, nectin1l2.S, nectin3.L, nectin3.S, nedd9.L, nedd9.S, nphp1.L, ocel1.2.L, ocel1.2.S, ocln.L, ocln.S, pacsin2.S, palld.L, palld.S, pals1.L, panx1.L, panx2.L, panx2.S, pard3.L, pard3.S, pard3b.L,
pard3b.S, pard6b.L, pard6b.S, pard6g.L, pard6g.S, pdcd6ip.L, pkp1.L, pkp1.S, pnn.L, pnn.S, popdc1.L, popdc1.S, ppl.L, ppl.S, prag1.L, ptk2.L, ptk2.S, ptk2b.L, ptk2b.S, ptk7.L, ptk7.S, ptpra.S, ptpre.L, pxn.L, pxn.S,
shroom3.L, slc6a4.L, slc6a4.S, specc1l.L, specc1l.S, ssx2ip.L, ssx2ip.S, tbcd.L, tes.L, tes.S, tgfb1i1.S, tgfbr1.S, tjp3.L, tjp3.S, tmem204.L, tmem204.S, tmem47.L, tmem47.S, tnk2.L, tnk2.S, tns1.L, tns2.L, tns2.S, tns3.L, tns4.L,
tns4.S, traf4.L, tspan33.L, tspan33.S, vapa.L, vasp.L, vcl.S, vezt.L, vezt.S, vsig8.L, wasf1.L, wasf1.S, wwtr1.L, wwtr1.S, XB1011895.L, XB5805949.L, XB5805949.S, yap1.L, yap1.S, zyx.S

Identifier: GO:0070161
Synonyms: anchoring cell junction
Parent terms: is a cell junction
Child terms with annotated genes: cell-cell junction (212); cell-substrate junction (70)
